Relations of Homo sapiens ABCA1 in MSigDB transcription factor motif sets, through Pathway Commons

ABCA1 has its expression controlled by ARNT; ELK1; ETV7; FOXF2; FOXJ1; FOXL1; GTF2A1; GTF2A2; MAX; MAZ; MYC; MYCN; NR1H3 [PMID 10858438, 12359143, 12595494, 19710929, 23732298]; RORA; RXRB [PMID 10858438, 12359143, 19710929]; SMAD4; SP1; SRF.